Beta-glucuronidase (GUSB)
Therapeutic Target Database, successful target

Gene: GUSB
Synonyms: Beta-G1
EC number: EC 3.2.1.31
Function: Plays an important role in the degradation of dermatan and keratan sulfates.

Drugs by highest clinical status
Approved: Vestronidase alfa (modulator)
Phase 2: PerioPatch (modulator)
